axial mesoderm structural organization (GO:0048331)
Danio rerio, FishEnrichr library GO Biological Process GeneRIF Predicted zscore

Set type: genes predicted for the term from their co-expression with genes already linked to it

Genes (132):
actl6a, akap12b, alcamb, apela, arf1, asb11, bmp2b, ccnd1, cdkn1ca, cdx1a, cdx4, cenpw, cers2b, chd7, chrd, crabp2b, ctcf, cyp26a1, ddx27, ddx39ab, dhfr, dhx16, dkc1, dld, dlx3b,
dpy30, dvl2, efnb2b, eif4ebp3l, elavl1a, esco2, etv4, etv5b, ezh2, fbl, fgf3, fgf8a, fgfr1a, foxh1, foxi1, fzd7a, gar1, gata6, gbx1, gpc4, greb1, gsc, gspt1l, hcfc1a, hdac1,
her1, her5, her7, her8a, hes3, hes6, hoxb1a, hspb1, id1, irx7, ism1, kri1, lamb1a, lft1, meox1, mespba, metap2b, msgn1, mych, myf5, ncaph, nipblb, nkx2.7, nog1, nolc1,
nom1, nop10, nucleolin, nusap1, nxt2, olig4, otx2a, panx1a, pcna, pes1, pip5k1aa, plrg1, polr1d, pou5f3, prim1, psenen, rac1a, rap1aa, rarab, rax, ripply1, ror2, ruvbl2, ryk, sae1,
sall4, selenoh, sfrp1a, slc16a1b, slc43a1a, smarca4a, smo, snai1a, snu13b, snw1, sox11b, sox19a, sp5l, ssrp1a, stm, tbx16, tbx16l, tbxta, tdgf1, tp53, utp25, vangl2, vox, vrtn, wee1,
wnt11, wnt3a, wnt5b, wnt8a, yap1, ybx1, znfl1
